Organism: Saccharomyces cerevisiae S288C
Source: Saccharomyces Genome Database phenotype annotations

Genes whose perturbation gives this phenotype (1):
- HCH1 (Hch1p): overexpression, classical genetics PMID:23166640

Phenotype: resistance to chemicals: decreased (luminespib)
Parent terms: is a resistance to chemicals: decreased
